FOXD4L5 (forkhead box D4 like 5)
Homo sapiens, ChEA3, Enrichr query co-occurrence library

Content: the 300 genes that most often appear with the factor in gene lists submitted for enrichment analysis

Co-occurring genes (292):
FOXD4L4, FOXD4, FOXD4L6, FOXD4L3, NBPF15, FAM27C, LHFPL3, TPTE, EPHA3, FOXD4L1, COLEC11, PDGFRA, NBPF10, ZNF717, CACNA1B, PDE4DIP, CWH43, EVX1, PTP4A3, NCOA3, KLF4, RBFOX1, MUC20, COL14A1, ANKRD20A4P,
POTEM, PLPPR3, FMN2, SLCO5A1, BCL11A, PTPRN2, EFNA2, PCDH7, PXDN, NRG1, DHX15, CDH19, KMT2C, NR5A2, FOXE1, TRH, OSER1, MAP2K3, LRP1B, CACNA1A, FRG1, MSX2, IRX1, ANKRD30B, GFI1,
ACVR1C, SPIN4, SHOX, OR11H12, CXCL10, NTM, OTP, POTEH, MEIS2, DPP6, TCF7L2, UGT2B4, ZNG1F, ESRRG, NEGR1, ADRA2C, NRXN3, HCN1, FOXF2, FOXD1, GATA6, ANKRD20A1, ANKRD20A2P, FRG2C, CDH4,
LPAR1, GRIK3, CNTNAP2, POTEG, FOXC1, RALYL, SHANK2, CCT8L2, FCGR2A, NR5A1, PITX2, RUNX1T1, SDK1, SOX1, PRDM1, MAMDC2, FAM86B2, NPY, KIAA1217, GRM7, SLC6A2, PCDHB16, CARTPT, EMB, GATA4,
ADCY8, PTGER4, ADRA2A, PRNP, BANK1, NR4A3, DLEC1, SOX11, PRKCE, PGM5, TRIL, PLEKHG4B, ANKRD30BL, RASA4B, NCOR2, FRG2, FOLH1, KLF2, DMD, GRIK5, TRIM9, ALG10B, EPHA6, MUC4, EGR1,
SALL3, ADRB1, CXCR4, LHX2, NR4A2, DAB1, CALN1, NXPH1, HOOK2, BHLHE40, FGFR1, PITRM1, NR2E1, ASCL1, ABR, PTCHD3, FOXA1, DIO3, DNAH5, RASA4, LAMA5, SPEG, GATA3, MRTFA, LUZP2,
CDH8, ZFP42, ZXDA, FZD2, RORA, NTRK2, NFIL3, PTCH1, CTNND2, BASP1, ROBO2, CXCL8, NBPF14, ARHGAP42, ZNF716, GDF15, CST3, ATF3, LRRC4C, CREB3L1, POU3F1, EN2, UNCX, IQSEC3, CPAMD8,
ALPK3, CDH11, CES1, CNTN5, AURKB, WSB1, NID1, KCNMA1, POU4F1, RIMS2, NRXN1, LRRC71, FOXF1, OR4C46, DNM1P46, GOLGA6L6, RGS3, P2RX7, TBL1XR1, KCNJ12, FAIM2, FLNC, SOX17, PROX1, APBB1IP,
EHMT1, CHD6, PAX8, MAFB, MECOM, BCHE, PAX5, PRDM16, MOCOS, TLR4, CROCC, PRMT8, CXCL12, FAM181B, DPYSL2, TCF21, GGT1, COBL, PAX9, PDE4D, SV2C, TRPS1, SMAD7, HTR7, CARNS1,
ANXA1, LRRC37A, OXCT2, ARHGEF35, FAM86B1, SYK, CREBBP, PRDM14, BCL2, KIF26B, LHX4, ZFHX4, NFIA, NFIB, ADGRL3, HFM1, GSX1, CCND2, ACAN, SPOCK3, RHOU, NCAM1, ALDH1A2, TNS3, IGFBP3,
HIC1, CDH9, CDH18, CSMD3, GATD3, SMIM29, FBN2, POU4F3, CDX1, SORCS3, PAX2, USP6, NOTCH2NLA, NBPF11, NBEAP1, ZNF92, ZNF814, CCZ1B, EMBP1, SLC6A10P, ITM2C, BARHL1, CDKN1A, PLXNA4, FAM27B,
MOGAT3, BMP2, SLITRK5, KHDRBS2, POU3F3, HOXD3, NRARP, NOTCH2, ELAVL4, EPHA5, DRD5, CADPS2, ATOH8, NELL1, MUC6, CLSTN2, CADM1
